EEG with central sharp slow waves
Homo sapiens, Human Phenotype Ontology gene annotations

EEG with sharp slow waves in the central region. Sharp slow waves are focal sharp transient waves of a duration between 80 and 200 msec followed by a slow wave.

Identifier: HP:0011291
Parent terms: is a EEG with focal sharp slow waves; is a EEG with central epileptiform discharges

Genes with this phenotype in their diseases (1):
- ZFHX3 (zinc finger homeobox 3): idiopathic generalized epilepsy 20 (OMIM:621500, 1/1)
